GOMF_MRNA_5_UTR_BINDING
Homo sapiens, MSigDB 2026.2.Hs, GO molecular function

mRNA 5'-UTR binding

Exact source: GO:0048027

Members (27):
- MYH10 (myosin heavy chain 10)
- RPS7 (ribosomal protein S7)
- SHMT1 (serine hydroxymethyltransferase 1)
- UTP23 (UTP23 small subunit processome component)
- IGF2BP2 (insulin like growth factor 2 mRNA binding protein 2)
- RARA (retinoic acid receptor alpha)
- PRRC2A (proline rich coiled-coil 2A)
- RPL41 (ribosomal protein L41)
- PRRC2B (proline rich coiled-coil 2B)
- DDX3X (DEAD-box helicase 3 X-linked)
- RNGTT (RNA guanylyltransferase and 5'-phosphatase)
- RPS3A (ribosomal protein S3A)
- RSL1D1 (ribosomal L1 domain containing 1)
- SYNCRIP (synaptotagmin binding cytoplasmic RNA interacting protein)
- NUCLEOLIN (nucleolin multifunctional protein)
- RPL26 (ribosomal protein L26)
- RPS13 (ribosomal protein S13)
- DHX36 (DEAH-box helicase 36)
- FMR1 (fragile X messenger ribonucleoprotein 1)
- IGF2BP3 (insulin like growth factor 2 mRNA binding protein 3)
- GNL3 (G protein nucleolar 3)
- CCT5 (chaperonin containing TCP1 subunit 5)
- IGF2BP1 (insulin like growth factor 2 mRNA binding protein 1)
- LARP6 (La ribonucleoprotein 6, translational regulator)
- RPS14 (ribosomal protein S14)
- RPL5 (ribosomal protein L5)
- LARP1 (La ribonucleoprotein 1, translational regulator)
